Organism: Homo sapiens
Source: ChEA3 tissue library, liver
Content: genes co-expressed with the factor in samples of this tissue

Co-expressed genes (300):
HOXC6, NUP155, GIT1, MED1, DROSHA, N4BP3, HOXC10, FGFR1, HOXC9, BLTP2, MTCL2, HOXC4, CPLANE1, SSH2, HOXC11, PIP4K2B, OR2W6P, RP11-834C11.12, PROCA1, GOLGA8F, HOXC5, CDK12, MLLT6, TIMP4, PHF12,
TFAP2A, PDZD2, GLIS1, RP11-578F21.4, RP11-483E23.2, ERBB2, RP11-560O20.1, TPO, PLAGL1, PCGF2, ANKRD30A, ZMAT4, CHD3, GPR179, RP11-2G17.1, NXPH1, NUFIP2, FGF7P1, GJC1, CILP2, PROB1, TRAF4, GTF2IRD1, LASP1, PRRC2A,
TMEM63C, SUPT6H, FBN2, NSD3, MTCYBP28, KMT2D, SUSD2, GRIK1, IRX5, FBXL20, SMC1A, PRRC2B, CHRM4, POLR2A, MEIS3, ALDH3B2, KIAA1549, GRPR, HUWE1, KCNQ2, MYO10, MMP17, SEPHS1P1, NUP188, RSKR,
MUC6, VN1R53P, ACACA, SOAT1, ZNF609, TFAP2B, IQGAP1, ANKRD30B, E2F7, IKBKB, CELSR2, ANKRD52, ZNF209P, DNMT1, TRIM36, SERPINE2, CFAP53P1, SPDL1, ATP1B3, FGD1, AC006449.1, AC006449.2, COL6A4P1, ABL1, ADCY3,
RPS20P22, TYRP1, MAP4, COL4A2, GPR173, RP11-184J23.2, GPR20, PMP22, CRTC3, NOTCH3, IPO9, PIGS, PRKDC, ATAD5, SNRNP200, TRIP13, POLD3, CHAF1B, RRM1, JPH3, ADARB1, AP2B1, MCM6, RP11-97N10.1, NCAPG2,
RABL6, NCR3LG1, PACS1, SPINDOC, RFWD3, TANC2, YLPM1, FAM222B, PFKM, HTR7, PLCB3, NCAPD2, SLC25A39P1, HS6ST3, BICD1, MACROH2A1, MPP2, CYP4Z2P, OFD1P17, HOXC13, ANKRD13B, PLP2, HAPLN1, TRIO, OR52X1P,
TRIM49D1, CBX5, UHRF1, LRFN4, COLGALT1, PKNOX2, FOXL2, BAZ2A, ANKLE2, LMNB2, MAML1, C1QBPP2, RIBC2, CD109, CNNM4, PHF19, DCX, NCOR2, POTEI, HNRNPA1P14, IMPDH1, DYNC1H1, GTF3C4, RBBP7, DLX4,
NOTCH2, TULP3, PHF21B, RNF182, HCN2, KRT18P47, CBL, BSG, GPR156, CBX2, ASF1B, KHDRBS1, BEGAIN, KPNB1, SLC7A5, CDK16, RP11-173M1.5, GPM6B, MCM2, RTL6, CPZ, IRGM, CAD, CHAF1A, SRCAP,
RACGAP1, NETO2, PROK1, RAD21, SYNE2, LUZP1, SH3GL2, PRAC2, KIF20A, FANCA, CEP55, FBLN1, OSMR, MCM3, HOXA13, YEATS2, FOXE1, SF3B3, RP1-290F12.3, SLC38A1, NBL1, DIRC1, TTL, SSRP1, WDR70,
PITX1, TEFM, SOCS7, SHOX2, NRIP3, SHISAL1, SPINK6, NACC1, LRP8, PRPF8, TEX36, GINS4, EEF2, TMEM190, ANLN, STARD3, CELSR3, TRRAP, ENAH, STRIP2, SIX2, LA16C-431H6.6, SMARCC1, SPMAP2, HOMER3,
KAT6A, RAI1, RP11-64C12.7, AK4P3, IGF1R, C5orf34, SPAG5, CIZ1, RP11-697E2.7, OLFML2A, POMT2, ANKRD11, FBXO47, SPIN1, FBXL16, CDK2, MRC2, NCS1, CARMIL1, CCT5, TRIM49D2, LDHB, MYO1E, LDLRAD3, RAD1,
POLA2, IQSEC2, SH3GL1, ARFGEF3, SPTLC2, UBE2Z, FOXN1, SLC6A6, TRPC3, ROR2, GOLGA2P6, UBXN7, RASSF8, NUP160, MSH2, SPATS2, SP9, IGFL1P1, SLC25A24, SET, ESR2, WASF2, RP11-474L23.3, SH3PXD2B, CACNB1

Transcription factor: HOXC8 (homeobox C8)
